Factor: Ep400 (E1A binding protein p400)
Species: Mus musculus
Database: ChIP-Atlas target genes
Method: ChIP-seq peaks within 1 kb of the transcription start site, averaged over public experiments; at most 1,000 genes are listed

Genes ranked by mean peak score (1000):
Pemt Dynlt2a2 Dynlt2a3 Mettl1 Eef1akmt3 Tcte3 Ermardl1 Ermardl2 Trmt10a Mttp Nop58 Anapc10 Abce1 Wdr4 Riok2 Thg1l Ppp1r15b Snx5 Mgme1 Kctd9 Cdca2 Laptm4a Cand1 Trappc2b Larp1
Ermard Fnbp4 Tbrg4 Npm1 Tma16 Yars1 S100pbp Psme3 Nfyc Nolc1 Nat10 Eif4a1 Ubfd1 Ears2 Mtg1 Bscl2 Wdr43 Trim59 Trmo Chtop Slc3a2 Iars1 Wee1 Nme1 Pdap1
Bud31 Klf16 Atp5mc2 Adnp Cstf1 Aurka Mrpl54 Adh5 Pbrm1 Sspn Erdr1x Polr1b Arhgdia Dhps Hemk2 Diaph1 Ube2s Kifc5b U2surp Tfdp1 Itfg2 Tomm20 Clpp Polr3b Pole4
Trmt2a Ranbp1 Cdca4 Hspa9 Mdn1 Ppat Paics Xpot Xpnpep3 St13 Gabpb2 Slc6a9 Rack1 Prmt3 Anapc15 Cox5a Utp20 Rpl5 Mybbp1a Birc2 Nol12 Zfp1001 Hnrnpd Zc3h6 Rbm39
Gtpbp4 Tsacc Cct3 Rpl12 Lrsam1 Pcbp1 Fzr1 Cnpy2 Tcerg1 Dars2 Rad23a Btf3l4 Hnrnpr Rpl21 Gar1 Ppan Mak16 Nucleolin Psph Cct6a Mbd3 Uspl1 Rbm25 Tdrd12 Nras
Pprc1 Khdrbs1 Ptbp1 Ncapd2 Mrpl51 Taf12 Rps19 Txndc12 Exosc6 Secisbp2 Sfi1 Xrcc5 Ipo7 Canx Ube2c Pfas Cdk7 Med11 Bax Hmgb2 Mcm7 Ap4m1 Rangap1 Nubp1 Rpl10a
Mcph1 Naca Rnps1 Gpatch4 Rpsa Ccnb1 Cltc Pkm Ddx21 Alg8 Nek4 Slirp Nrp Alkbh1 Srsf1 Exosc5 Bckdha Mcts2 Avpi1 Rps29 Nop2 Trmt61a Pla2g6 Nucks1 Pa2g4
Sphk2 Rpl18 Rrs1 Mettl25 Ccdc59 Cnpy3 Gtpbp10 Srsf2 Mfsd11 Trappc4 Rps25 Prdx1 Maz Snapin Kpna2 Clns1a Kifc1 Polr1has Polr1h Srsf7 Nutf2 Vps29 Shmt1 Rad9b Gtf3c6
Eif3e Ubr5 Brca2 Impdh2 Rpl13a Pms2 Aimp2 Ythdf2 Sdad1 Cpsf1 Cdt1 Rps5 Wdr77 Atp5pb Isy1 Ddx50 Rps3a1 Odad4 Tpx2 Srsf3 Atic Napepld Ckap2 Mrpl12 Cops7a
Ercc6l2 Caprin1 Rps23rg1 Tial1 Hnrnpa1 Cbx5 Rpl18a Ipo13 Serbp1 Kdm3a Stag3 Gpc2 Dph1 BC003965 Hnrnph1 Mthfd1l Ap1g1 Taok2 Eif5a Ssrp1 Zfp985 Zzz3 Ddx39b Naa25 Sugp2
Armc6 Rpl13 Nob1 Pcm1 Ddx18 Rad21 Srm Dhx33 Lyrm7 Txnl4a Naa12 Ubap2 Ddit3 Rpl9 Lias Nup133 Hnrnpf Asxl1 Map2k7 Rps12 Uba52 Ezh2 Pigw Myo19 Luc7l
Rpl27 Cipc Igsf9 Hdgf Eif4g1 Rrp15 Hps5 Gtf2h1 Hnrnpa2b1 Gid4 Tsr1 Sgsm2 Urb2 Taf5l Farsa Cnot6 Kxd1 Ptpa Crat Zmym6 Cdk5rap3 Hnrnpab Cbx3 Rassf3 Supv3l1
Hnrnpl Faf1 Sdf4 B3galt6 Prkcsh Odad3 Arl6ip1 Rprd2 Zfp317 Asmt Eif3a Tut1 Ptcd2 Mrps27 Rfc1 Pabpc1 Sfpq Eprs1 Atl3 Lsm4 Rpl23a Nifk Exosc2 Zfp600 Hspbp1
Nup214 Nvl Heatr1 Eif5 Srcap Lcmt2 Mapda Eif1ad Banf1 Rab8a Nol11 Zfp979 Ppp4r3b Nup62 Il4i1b Atf5 Rpl23 Arf6 H2ax Rpl11 Dhrs7b Rex2 Jpt2 Slc25a39 Mrps28
Tars1 Fntb Vars1 D17H6S56E-5 Srek1 Tubd1 Rps6kb1 Rraga Rbm3 Denr Rpp38 Cnbp Hint3 Cdk12 Pes1 Surf6 Sptbn1 Sh3gl1 Rps13 Utp23 Srd5a1 Nsun2 Wdr74 Trap1 Mllt1
Zfp143 Mettl4 Arhgap11a Zfp991 Eps15l1 Tas1r1 Slc29a2 Nol9 Atp5f1e Qrich1 Prpf3 Tbrg1 Mxd3 Btf3 Pou2f1 Cox20 Aars1 Anapc5 Uba2 Rps27l Nopchap1 Nol8 Dkc1 Cenpp Twnk
Psat1 Mrpl43 Eif2s3x Rpl32 Phb2 Emg1 Gnpat Cct4 Fsaf1 Ube2d3 Zfp980 Ptma Gtf2a1 Aasdh Ccar1 Rpf2 Riox2 Pomt1 Oasl1 Qtrt2 Ccdc191 Cad Epc1 Rnf166 Ctu2
Rplp1 Seh1l Nudcd2 Hmmr Cct8 Ppm1a Krr1 Prmt5 Ywhae Snrpf Ahi1 Rpl35a Iqcg Anp32b Nip7 Cog8 Ubqln4 Lamtor2 Sgf29 Tex19.1 Cfap20 Ube3d Rpl34-ps1 Rpl34 Ddx39a
Calr Taf9 Rad17 Dars1 Ak6 Hoxd11 Pop7 Aen U2af2 Dyrk1b Mphosph10 Mcee Top3a Smcr8 Atf7 Ran Nfe2l1 Tfrc Zbtb11 Wiz Rps27a Clhc1 Ccdc9 Tmem11 Cnot4
Tmem222 Akap19 Wdr12 Carf Sf3b3 Mtdh Ilf3 Cog4 Rsbn1 Slc39a9 Erh Ddx56 C87436 Ssu72 Mtf2 Ptprf Hjurp A730008H23Rik Dctd Wdr36 Ino80 Zwilch Rpl4 Ogfod1 Nudt21
Rpl36 Gatb Mre11a Cd2bp2 Ankrd49 Gorasp2 Utp3 Rpl28 Hspe1 Hspd1 Ect2 Ranbp2 Puf60 Slc7a5 Mphosph9 Mtrfr Zfp809 Timm9 2700049A03Rik Timm10 Naa35 Zfp981 Cluh Zdhhc3 Exosc7
Actr3 Pgam1 Gtf3c2 Rsrc2 Kntc1 Clcn3 Ints7 Dtl Ddx42 Cox18 Ccdc47 Rsl24d1 Stat3 Dimt1 Cacybp Tmem209 Ssmem1 Smc4 Sil1 Ift80 Smarcad1 Rbbp6 Zfp207 Zfp661 Rplp2
Mrps5 Rps7 Tmco1 Cnot8 Thumpd3 Stt3a Nup93 Izumo2 Smyd5 Rps20 Pradc1 Lrrc51 Cct7 Rsl1d1 Tomt Lamtor1 Anapc11 Alyref Ppp1ccb Ppp1cc Mcm6 Ints12 Gstcd Sde2 Rplp0
Pelp1 Adpgk Trmt1 Fubp1 Dnajb4 Lsm2 Smarca5 Nrf1 Gtf3a C1qbp Rps15a Kansl2 G3bp1 Nudt9 Eef1a1 Rida Pop1 Aldh18a1 Safb2 Safb Tent4a Eif4b Txlna Ndufb5 Mrpl47
Hexim2 Slc35e2 Sgo1 Rbm8a Fbl Ubap2l Ltap1 Pcbp2 Dus4l Cog5 Ctps1 Pdf Pbk Srsf10 Dcaf1 Mettl3 Atad2 Rps8 Hnrnpa3 Chd8 Nr1d1 Rmi1 Hnrnpk Taf1d Bkgd
Atf7ip Snrpd1 Nle1 Shc1 Cks1b Rps28 Ndufa7 Ncoa5 Chlsn Use1 Taf1c Mrpl11 Chrac1 Ss18 Srsf6 A430005L14Rik Edrf1 Rita1 Ddx54 Mcm3 Zbtb40 Mmaa Morf4l1 Fignl1 Kmt2d
Rpl22 Eif4ebp1 Rragc Atad3a Map1s Dlgap4 Incenp Rps10 Prr14l Gpatch8 Ddx5 Cep95 Utp25 Txnl4b Dhx38 Kansl1 Ccnb2 Srebf1 Polr3d Srp19 Fbxw2 Tti1 Rprd1b Ppp1r10 Mrps18b
Etf1 Fus Zfhx3 Snrpe Ilf2 Xtbd1 Ppp4r3a Atxn2l Rrm1 Rab30 Nup58 Mrpl45 Sf3a1 Cherp Ccdc157 Cks2 Mnd1 Mat2b Tbc1d17 Ift46 Akt1s1 Ptrhd1 Cenpo Slc25a28 Rpl29
Pim1 Mars1 Clk4 BC049762 Dnajc11 Ssbp1 Rpl3 Fev Mapk1ip1l Mapk7 Rps6 Stag1 Atp6v0d1 Zfp706 Slc20a1 Tfb2m Cnst Max Snrpd3 Gucd1 Cdc20 Slc33a1 Nup54 Rbm34 Rps23
Gins4 Coa7 Atp5mc1 Oip5 Nusap1 Eif4a3 Rpa2 Poli Pip4p1 Cdk1 Rps3 Kat8 Snrnp70 Lmnb1 Dhx9 Mrto4 Emc1 Timm50 Nme2 Nedd4 Heatr6 Unk Kif20b Ccdc126 Trip13
Brd9 Thoc1 Hyou1 Set Ebna1bp2 Cfap57 Birc6 Rrn3 Rps17 Pold3 Tuba1b Prkdc Mfsd8 Mcm4 Ankrd28 N4bp2l2 Ptp4a1 Scamp4 Adat3 Fdxacb1 Cfap68 Rpl6 Dhx30 Rpl41 Atf6
Zdhhc12 Ube2n Rmp64 Rpl30 Upf3a Cdiptos Cdipt Eef1e1 Ap1m1 Ubac2 Dhrs13 Rrp1b Raf1 Cdc5l Ranbp3 Plk1 Fam162a Mix23 Mrpl20 Cecr2 Rpf1 Rnf7 Tmem97 Ociad1 Csde1
Hnrnpc Dnajc16 Thada Gemin4 Dbil5 Smndc1 Ell Cdk11b Rrp9 Psmc5 Parp3 Ftsj3 Nedd8 Gmpr2 Tubb4b Srsf4 Mcm5 Tango6 Rnmt Ipo11 Mims1 Ccna2 Tbc1d2 Ldha Eif4g2
Mettl8 Dcaf17 Tm9sf4 Otud4 Eef1ece2 Eef1akmt4 Alg3 Zcchc7 Usp37 Rps2 Osgep Cnot9 Apex1 Polr1f Rtel1 Rpl7a Med22 Rsf1 Kif11 Aamdc Spg7 Sgpl1 Rpl36a Slc43a2 Nup50
Usp36 Kat2a Tcf25 Sec24c Tmem41b Slbp Dph6 Mrm1 Tsr2 Arid2 Utp15 Kif15 Ankra2 1110059G10Rik Zfp268 G2e3 Zgrf1 Larp7 Zfp142 Yif1b Serf2 Get1 Bcs1l Aspscr1 Ybx1
Orc5 Kif20a Cc2d1b Brd8 Polr3e Vmp1 Ptrh2 Cdk4 Ccnt2 Ube2j2 Irx2 Prorsd1 Nop14 Grk4 Cdc25a Rpl24 Ptges3 Mdc1 Ndufs1 Eef1b2 Jtb Coil Tra2a Rps27rt Rab13
Klhdc4 Dgcr8 Trim37 Mdm4 Epcam Nufip1 Gpalpp1 Ppa1 Adprs Xpo5 Ube2i Polh Saysd1 Gtf2ird2 Cep63 Anapc13 Tcp1 Mrpl18 Eif1 Cse1l Mthfd2 Tmed7 Eif1a Rpl35 Rab33b
Ccnt1 Zfp866 Rpl10 Cenpf Tmem186 Pmm2 Mrpl44 Tab1 Mrpl52 Ska3 Mrpl57 Top2a Ddhd2 Taf8 Eftud2 Dnaaf19 Mrpl1 Rps11 Ipo8 Dazap1 Pdia4 Ncapg2 Csnk1d Zfp1 Zbtb8os
Rbbp4 Rpl8 Capn15 Gpx1 Pbld2 Mat2a Hnrnph3 Espl1 Trim28 Slc35e1 Ifrd2 Snd1 Eif2s1 Atp6v1d Arid4a Xpo1 Gins1 Cpsf6 Wdr25 Wars1 Gtpbp6 Cct2 Tmem230 Dnaja2 Ccnf
Eef1g Srfbp1 Spg11 Mrps10 Eif3b Gm46430 Rbm15 Tars2 Eif2s2 Hp1bp3 Slc25a40 Dbf4 Setdb1 Herpud1 Zfp33b Ints2 Endov Rpp14 Kdm5a Htd2 Man1b1 Srrm2 Birc5 Qtrt1 Pet117
